microRNA set: HMGXB4
Species: Homo sapiens
Database: miEAA, NPInter mature

microRNAs (22):
- hsa-miR-1244
- hsa-miR-1276
- hsa-miR-129-2-3p
- hsa-miR-130a-3p
- hsa-miR-135b-5p
- hsa-miR-181a-3p
- hsa-miR-181b-5p
- hsa-miR-181c-3p
- hsa-miR-181d-5p
- hsa-miR-2052
- hsa-miR-216a-3p
- hsa-miR-23a-3p
- hsa-miR-23b-3p
- hsa-miR-27b-3p
- hsa-miR-3174
- hsa-miR-3681-3p
- hsa-miR-375-3p
- hsa-miR-377-3p
- hsa-miR-4262
- hsa-miR-450b-3p
- hsa-miR-466
- hsa-miR-583
